# cellular response to blue light

Organism: Arabidopsis thaliana
Source: Gene Ontology annotations
Aspect: biological process
Evidence codes: IDA direct assay; IEP expression pattern; IMP mutant phenotype

Any process that results in a change in state or activity of a cell (in terms of movement, secretion, enzyme production, gene expression, etc.) as a result of a blue light stimulus. Blue light is electromagnetic radiation with a wavelength of between 440 and 500nm.

Genes annotated directly (7):
- BBX18 (B-box zinc finger family protein): involved in, IDA PMID:20872270
- ELIP1 (Chlorophyll A-B binding family protein): involved in, IEP PMID:11706180
- ELIP2 (Chlorophyll A-B binding family protein): involved in, IEP PMID:11706180
- JAC1 (J-domain protein required for chloroplast accumulation response 1): involved in, IMP PMID:16113208; IMP PMID:21737483
- PHOT1 (phototropin 1): involved in, IMP PMID:29101334
- SIGE (sigma factor E): involved in, IEP PMID:11959137; IEP PMID:14976253
- SIGF (RNApolymerase sigma-subunit F): involved in, IEP PMID:11959137

Further genes annotated to more specific terms (25):
AT3G06630, AT3G44450, AT3G52740, BBX32, ckl3, ckl4, CRY1, CRY2, FKF1, GCR1, GP ALPHA 1, HFR1, HRB1, LEC1, LKP2, NF-YA5, NPH3, NPH4, PHOT2, PP7, PRN, RAX2, ROC1, TZP, ZTL

Identifier: GO:0071483
Synonyms: cellular response to blue light stimulus
Parent terms: is a response to blue light; is a cellular response to light stimulus
Child terms with annotated genes: blue light signaling pathway (26)
